Organism: Mus musculus
Source: PathWhiz, Enrichment Map gene sets
Note: members projected from human orthologs

Genes (15):
Aldh3a1 Aoc1 Comt Dbh Dct Ddc Fah Got1 Gstz1 Haao Hgd Maoa Mif Pnmt Tyr

Pathway: Tyrosinemia, Transient, of the Newborn
Identifier: PW000470
